Structure: ADA
Species: Caenorhabditis elegans
Database: WormBase anatomy annotations
Description: Neuron class of two interneurons with cell bodies situated laterally at the level of the second bulb of the pharynx.
Identifier: WBbt:0006811
Parent terms: is a interneuron; is a nerve ring neuron
Child terms with annotated genes: ADAR (45); ADAL (235)

Genes expressed here: enriched, WBPaper00061651 (133):
rpl-24, rpl-29, rps-9, tos-1, C30E1.9, M03B6.1, flp-7, rpl-21, Y37E11AL.1, nlp-82, rpl-5, daf-5, eat-4, snt-6, pdf-2, msa-1, nlp-99, zig-5, rps-11, his-41, fat-1, B0563.6, snet-1, C54G4.5, rpl-31,
H35N09.1, nlp-61, rps-27A, rpl-39, nlp-59, rps-20, dpsm-1, nssp-45, nlp-8, rpl-18, fau-1, rps-24, str-162, R12B2.8, sbt-1, snt-4, saeg-1, rpl-22, rpl-27, rps-15, nlp-53, rpl-37.1, cepr-104.2, R02F2.1, K01F9.2,
nssp-91, cab-1, rps-10, flp-16, rps-25, rpl-34, nlp-13, rps-26, rplp-1, flp-25, ubq-2, rps-12, egl-21, ZK380.6, nssp-15, rpl-35A, rps-29, rpl-23A.1, rplp-2.2, rpl-9, rps-23, ins-25, rpl-8, cysl-1, C50F4.6,
lntl-1, C01G5.25, rplp-2.1, rpl-10L, F44E5.4, lin-31, nlp-19, rpl-37A, his-37, Y97E10AL.1, nssp-29, nssp-14, inx-1, nssp-77, flp-26, rpl-27A, T25B6.4, F22F4.4, rps-14, rpl-38, rpl-32, tent-5, Y43F8C.11, egl-3, flp-2,
rskn-1, nra-1, npr-18, rack-1, nlp-101, ric-4, rps-19, unc-108, rpl-35, pgal-1, cal-8, pghm-1, rps-3A, rps-21, rpl-11.2, rps-13, daf-14, akap-1, tct-1, rps-16, vab-3, K02F2.5, F44E5.5, nssp-82, Y43F8B.2,
rbm-3.2, R13H4.5, F40F8.5, nssp-79, glb-20, rpl-7, rpl-41.2, rpl-14

Further genes annotated to more specific terms (189):
gmap-2, lgc-57, sul-3, srab-12, snt-2, snt-7, Y113G7B.11, npr-7, ceh-38, ZK686.5, E03H12.9, dmsr-3, F31B12.3, ceh-100, sri-1, srh-252, ctbp-1, F40A3.4, unc-62, ZC581.9, lgc-31, ceh-48, acc-3, ceh-89, C49C8.1,
M03F8.6, prhg-1, ttr-44, ncr-1, ssq-2, acy-2, nlp-60, lgc-23, vab-7, nlp-66, C30A5.4, frpr-5, npr-43, F42A9.9, F57C9.6, T28F3.8, nssp-42, ceh-88, rbf-1, scd-2, F45E1.5, sta-1, glb-6, ZK721.4, scl-25,
frpr-6, nssp-54, Y51H7BR.8, ceh-39, unc-9, nssp-75, clec-92, daf-37, F54F11.1, ceh-44, F49E10.2, srx-72, lgc-30, cpna-4, M04B2.7, lge-1, fdr-1, dyc-1, F45B8.12, ilys-5, C12D5.4, zag-1, che-7, srsx-16, cam-1,
K06H7.8, npr-31, F53G2.1, T24F1.4, dop-5, M03B6.5, clec-181, T19C9.8, ZC266.1, ZC404.15, W04C9.5, frpr-21, ZK1307.7, ceh-18, lin-41, frpr-3, W05G11.8, plx-1, rga-6, glb-24, C01C4.3, mbr-1, igcm-2, glb-29, srd-53,
ceh-82, dhs-16, Y39A1A.2, sri-2, R07A4.2, H03E18.2, unc-86, K02E10.7, frpr-7, acr-5, cah-2, C49C3.3, mgl-2, C09E7.10, ptrg-1, K06H7.1, C14A11.5, Y106G6H.16, slo-2, T11F9.21, sax-7, sre-4, AH9.4, flp-8, dkf-2,
ceh-21, nssp-73, sre-7, T09F5.13, ceh-30, ceh-74, catp-7, inx-19, npr-4, F59B8.1, C05D9.7, srb-16, F21A3.2, fbxb-72, rnp-9, C29F7.1, Y37E11AL.9, dmsr-4, C48B4.3, F21A3.4, C37C3.11, glr-4, sri-18, F55G7.1, sto-5,
str-166, ZK721.3, sri-3, nssp-89, T04C9.7, ceh-20, F18A11.5, arcp-1, ceh-58, mod-1, npr-6, C49C3.20, npr-42, F45H10.5, npr-3, glr-8, tbc-8, nhr-285, srx-86, F35H12.6, Y62H9A.14, C54C6.7, sri-48, nlp-10, ceh-14,
tsp-7, hst-3.1, ceh-41, aex-2, C35D10.12, C49C8.8, sri-56, C44B12.6, gpa-14, acr-11, F20A1.2, F26F2.4, pdf-1, F53A2.1
